# arabinose metabolic process

Organism: Aspergillus nidulans FGSC A4
Source: Gene Ontology annotations
Aspect: biological process
Evidence codes: IBA biological aspect of ancestor; IDA direct assay; IEA electronic annotation; ISS sequence or structural similarity

The chemical reactions and pathways involving arabinose, arabino-pentose. L-Arabinose occurs both free, for example in the heartwood of many conifers, and in the combined state, as a constituent of plant hemicelluloses, bacterial polysaccharides etc. D-arabinose is a constituent of arabinonucleosides.

Genes annotated directly (5):
- abfC: involved in, IDA PMID:16844780
- abfA: involved in, ISS
- axhA-2: involved in, IDA PMID:16844780; IBA
- axhA-1: involved in, IBA
- abfB: involved in, IDA PMID:16844780; IBA; IEA

Further genes annotated to more specific terms (7):
ANIA_00388, ANIA_02666, ANIA_04336, ANIA_08109, ANIA_08552, gcy1, xdhA

Identifier: GO:0019566
Synonyms: arabinose metabolism
Parent terms: is a pentose metabolic process
Child terms with annotated genes: arabinose catabolic process (7); L-arabinose metabolic process (10)
